# ectoderm

Organism: Danio rerio
Source: Alliance of Genome Resources curated wild-type expression
Aspect: zebrafish anatomy
Further genes annotated only to more specific terms: 1271

The outer layer of the embryo derived from the epiblast. The definitive ectoderm will give rise to such tissues as epidermis, the central nervous system, neural crest, and sensory placode.

Genes expressed here (183):
- akap12b: (Segmentation:5-9 somites, RNA in situ)
- amotl2a: (Segmentation:5-9 somites, RNA in situ); (Segmentation:1-4 somites, RNA in situ); 1 more
- amotl2b: (Segmentation:14-19 somites, RNA in situ) PMID:29283341
- ankrd50l (ankyrin repeat domain 50-like): (Segmentation:10-13 somites, RNA in situ); (Segmentation:1-4 somites, RNA in situ); 1 more
- arhgap12a: (Segmentation:14-19 somites, RNA in situ) PMID:29283341
- arhgap27: (Segmentation:14-19 somites, RNA in situ) PMID:29283341
- arrdc1a: (Gastrula:90%-epiboly, RNA in situ); (Gastrula:50%-epiboly, RNA in situ); 4 more
- atp1b1b: (Segmentation:14-19 somites, RNA in situ) PMID:17375188
- bcam: (Segmentation:10-13 somites, RNA in situ); (Segmentation:1-4 somites, RNA in situ); 2 more
- bmp2b: (Segmentation:5-9 somites, RNA in situ) PMID:19004855; (Gastrula:50%-epiboly, RNA in situ); 11 more
- bmp4: (Segmentation:14-19 somites, RNA in situ) PMID:10590480; (Pharyngula:Prim-25, RNA in situ) PMID:22185793; 1 more
- bmp6: (Segmentation:5-9 somites, RNA in situ) PMID:24089471
- bmp7a: (Gastrula:75%-epiboly, RNA in situ) PMID:10662635; (Gastrula:90%-epiboly, RNA in situ) PMID:10662635
- bmper: (Segmentation:1-4 somites, RNA in situ) PMID:24089471; (Segmentation:1-4 somites, RNA in situ) PMID:19007769; 4 more
- bnc1: (Segmentation:14-19 somites, RNA in situ) PMID:19956727
- bnc2: (Segmentation:14-19 somites, RNA in situ) PMID:19956727
- ca2: (Segmentation:14-19 somites, RNA in situ) PMID:17375188; (Larval:Protruding-mouth, immunohistochemistry) PMID:15844196
- cap1: (Segmentation:10-13 somites, RNA in situ) PMID:17689522
- cav1: (Segmentation:14-19 somites, RNA in situ) PMID:17550965
- cbfa2t2: (Gastrula:75%-epiboly, RNA in situ); (Gastrula:Shield, RNA in situ); 4 more
- ccnb1: (Gastrula:Bud, RNA in situ)
- cdc25b: (Gastrula:75%-epiboly, RNA in situ); (Gastrula:50%-epiboly, RNA in situ); 4 more
- cdx1b: (Segmentation:1-4 somites, RNA in situ) PMID:18234726; (Segmentation:5-9 somites, RNA in situ) PMID:18234726
- cdx4: (Segmentation:20-25 somites, RNA in situ) PMID:18234725; (Segmentation:5-9 somites, RNA in situ) PMID:18234725; 4 more
- chrd: (Gastrula:Bud, RNA in situ) PMID:9441687; (Gastrula:90%-epiboly, RNA in situ) PMID:9441687; 5 more
- col14a1a: (Segmentation:14-19 somites, RNA in situ) PMID:23325806
- col7a1l: (Segmentation:1-4 somites, RNA in situ); (Segmentation:14-19 somites, RNA in situ); 2 more
- coro2aa: (Gastrula:50%-epiboly, RNA in situ); (Gastrula:90%-epiboly, RNA in situ); 4 more
- crabp2a: (Gastrula:Bud, RNA in situ); (Gastrula:90%-epiboly, RNA in situ); 8 more
- ctslb: (Segmentation:14-19 somites, RNA in situ) PMID:15932753
- dact1: (Gastrula:75%-epiboly, RNA in situ) PMID:15539487
- dact2: (Gastrula:75%-epiboly, RNA in situ) PMID:15539487
- dla: (Segmentation:10-13 somites, RNA in situ); (Segmentation:1-4 somites, RNA in situ); 1 more
- dlat: (Segmentation:5-9 somites, RNA in situ) PMID:19007914
- dlc: (Gastrula:90%-epiboly, RNA in situ) PMID:30933982; (Gastrula:Bud, RNA in situ) PMID:17375188; 4 more
- dlx3b (distal-less homeobox 3b): (Gastrula:50%-epiboly, RNA in situ) PMID:23079599; (Gastrula:Germ-ring, RNA in situ) PMID:23079599; 17 more
- dnmt3bb.1: (Gastrula:Bud, RNA in situ); (Gastrula:90%-epiboly, RNA in situ); 4 more
- dspa: (Segmentation:14-19 somites, RNA in situ) PMID:29522173
- dspb: (Segmentation:10-13 somites, RNA in situ) PMID:29522173
- ecrg4b: (Segmentation:14-19 somites, RNA in situ) PMID:29283341
- edn1: (Pharyngula:Prim-15, RNA in situ) PMID:17166927; (Pharyngula:Prim-25, RNA in situ) PMID:22185793
- egr2b: (Gastrula:Bud, RNA in situ) PMID:22235774
- ephb4b: (Segmentation:10-13 somites, RNA in situ); (Segmentation:1-4 somites, RNA in situ); 2 more
- esrp1: (Segmentation:10-13 somites, RNA in situ) PMID:29180615
- etv4: (Segmentation:5-9 somites, RNA in situ) PMID:17215310
- etv5b: (Segmentation:5-9 somites, RNA in situ) PMID:17215310
- ext1a: (Gastrula:75%-epiboly, RNA in situ) PMID:15614771
- eya1: (Segmentation:1-4 somites, RNA in situ) PMID:20885782; (Gastrula:Bud, RNA in situ) PMID:15728669
- fgf8a: (Pharyngula:Prim-15, RNA in situ) PMID:15944192; (Segmentation:14-19 somites, RNA in situ) PMID:14660439; 1 more
- fgfr1a: (Segmentation:5-9 somites, RNA in situ) PMID:17215310
- fmo5: (Gastrula:90%-epiboly, RNA in situ); (Gastrula:Shield, RNA in situ); 4 more
- foxa3: (Hatching:Long-pec, RNA in situ) PMID:20961855
- foxb1a (forkhead box B1a): (Gastrula:75%-epiboly, RNA in situ) PMID:21396359; (Gastrula:75%-epiboly, RNA in situ); 8 more
- foxb1b: (Segmentation:1-4 somites, RNA in situ); (Segmentation:5-9 somites, RNA in situ); 2 more
- foxi1: (Gastrula:90%-epiboly, RNA in situ); (Gastrula:90%-epiboly, RNA in situ) PMID:19268451; 26 more
- foxi3a: (Segmentation:5-9 somites, RNA in situ) PMID:17375188; (Gastrula:90%-epiboly, RNA in situ) PMID:16946087; 3 more
- foxi3b: (Segmentation:14-19 somites, RNA in situ) PMID:17375188; (Segmentation:5-9 somites, RNA in situ) PMID:17375188
- fras1: (Hatching:Pec-fin, RNA in situ) PMID:27265864; (Larval:Protruding-mouth, RNA in situ) PMID:27265864
- frem3: (Segmentation:14-19 somites, RNA in situ); (Segmentation:10-13 somites, RNA in situ); 2 more
- fsta: (Segmentation:14-19 somites, RNA in situ); (Segmentation:5-9 somites, RNA in situ); 2 more
- fstl1b: (Segmentation:14-19 somites, RNA in situ) PMID:16890217
- fzd7b: (Gastrula:50%-epiboly, RNA in situ); (Gastrula:Shield, RNA in situ); 4 more
- gata2a (GATA binding protein 2a): (Gastrula:Germ-ring, RNA in situ); (Gastrula:90%-epiboly, RT-PCR) PMID:17980025; 16 more
- gata3: (Gastrula:90%-epiboly, RNA in situ); (Gastrula:Germ-ring, RNA in situ); 5 more
- gbx2: (Segmentation:10-13 somites, RNA in situ); (Gastrula:Bud, RNA in situ); 1 more
- gcm2 (GCM transcription factor 2): (Pharyngula:Prim-5, RNA in situ) PMID:15327784; (Larval:Day 4, RNA in situ) PMID:15327784
- gdf10a: (Segmentation:5-9 somites, RNA in situ); (Segmentation:1-4 somites, RNA in situ); 1 more
- gdf6a (growth differentiation factor 6a): (Segmentation:5-9 somites, RNA in situ); (Segmentation:5-9 somites, RNA in situ) PMID:12413901; 7 more
- gfi1b: (Segmentation:10-13 somites, RNA in situ) PMID:22960038; (Segmentation:5-9 somites, RNA in situ) PMID:22960038
- her4.5: (Segmentation:1-4 somites, RNA in situ); (Segmentation:5-9 somites, RNA in situ); 2 more
- hes1 (hes family bHLH transcription factor 1): (Gastrula:Shield, RNA in situ); (Gastrula:90%-epiboly, RNA in situ); 9 more
- hoxa3a: (Pharyngula:Prim-25, RNA in situ) PMID:15581882; (Segmentation:26+ somites, RNA in situ) PMID:15581882
- hoxb1b: (Gastrula:90%-epiboly, RT-PCR) PMID:17980025; (Segmentation:1-4 somites, RNA in situ) PMID:10529416
- hoxb3a: (Segmentation:26+ somites, RNA in situ) PMID:15581882; (Pharyngula:Prim-25, RNA in situ) PMID:15581882
- hoxb5a: (Segmentation:10-13 somites, RNA in situ) PMID:9799433
- hoxc6a: (Segmentation:5-9 somites, RNA in situ); (Segmentation:10-13 somites, RNA in situ); 1 more
- hoxc8a: (Segmentation:10-13 somites, RNA in situ); (Segmentation:5-9 somites, RNA in situ); 1 more
- id1: (Gastrula:75%-epiboly, RNA in situ); (Gastrula:50%-epiboly, RNA in situ); 7 more
- id2a (inhibitor of DNA binding 2a): (Segmentation:1-4 somites, RNA in situ); (Segmentation:5-9 somites, RNA in situ); 1 more
- id3: (Gastrula:90%-epiboly, RNA in situ); (Gastrula:Germ-ring, RNA in situ); 4 more
- id:ibd1125: (Segmentation:5-9 somites, RNA in situ)
- inka1a: (Gastrula:75%-epiboly, RNA in situ) PMID:17314132
- inka1b: (Gastrula:Bud, RNA in situ); (Gastrula:Shield, RNA in situ); 4 more
- iqgap1: (Segmentation:14-19 somites, RNA in situ) PMID:26286209; (Segmentation:5-9 somites, RNA in situ) PMID:26286209
- irx4b: (Gastrula:Bud, RNA in situ) PMID:16217788
- jag2a: (Segmentation:10-13 somites, RNA in situ) PMID:17555741
- jag2b: (Segmentation:10-13 somites, RNA in situ) PMID:17555741
- kctd15a: (Gastrula:50%-epiboly, RNA in situ); (Gastrula:Shield, RNA in situ); 4 more
- kdelr2b: (Segmentation:14-19 somites, RNA in situ)
- kif15: (Gastrula:Germ-ring, RNA in situ); (Gastrula:90%-epiboly, RNA in situ); 4 more
- klf2a: (Gastrula:75%-epiboly, RNA in situ) PMID:24211655
- klf2b: (Gastrula:Germ-ring, RNA in situ); (Gastrula:90%-epiboly, RNA in situ); 9 more
- klf4: (Segmentation:5-9 somites, immunohistochemistry) PMID:30933982; (Segmentation:10-13 somites, immunohistochemistry) PMID:30933982; 1 more
- krt4: (Segmentation:20-25 somites, RNA in situ)
- krt99: (Segmentation:14-19 somites, RNA in situ) PMID:29283341
- lgmn: (Segmentation:14-19 somites, RNA in situ)
- linc-ntf4/5: (Segmentation:5-9 somites, RNA in situ) PMID:29322524
- lmo4la: (Gastrula:75%-epiboly, RNA in situ) PMID:14516683; (Segmentation:1-4 somites, RNA in situ) PMID:14516683
- lmx1bb: (Segmentation:1-4 somites, RNA in situ) PMID:15944182; (Gastrula:Bud, RNA in situ) PMID:15944182
- mdkb: (Gastrula:Bud, RNA in situ)
- mid1ip1b: (Gastrula:50%-epiboly, RNA in situ); (Gastrula:90%-epiboly, RNA in situ); 4 more
- msx1a: (Segmentation:1-4 somites, RNA in situ); (Segmentation:5-9 somites, RNA in situ) PMID:24747731; 3 more
- msx1b: (Gastrula:Bud, RNA in situ) PMID:16631154
- mybbp1a: (Segmentation:1-4 somites, RNA in situ); (Segmentation:5-9 somites, RNA in situ); 2 more
- myh9b: (Segmentation:10-13 somites, RNA in situ) PMID:23665442
- nadka: (Gastrula:90%-epiboly, RNA in situ); (Gastrula:Shield, RNA in situ); 4 more
- neurog1 (neurogenin 1): (Segmentation:14-19 somites, RNA in situ); (Gastrula:Germ-ring, RNA in situ); 8 more
- nf2a: (Pharyngula:Prim-5, RNA in situ) PMID:39415595
- nkx2-3 (NK2 homeobox 3): (Pharyngula:Prim-25, RNA in situ) PMID:16871626
- nos2b: (Larval:Protruding-mouth, RNA in situ) PMID:18498112
- notch1a (notch receptor 1a): (Gastrula:Bud, RNA in situ) PMID:17375188; (Segmentation:1-4 somites, RNA in situ) PMID:17375188
- notch1b: (Gastrula:Bud, RNA in situ) PMID:17375188; (Segmentation:1-4 somites, RNA in situ) PMID:17375188
- notch2: (Segmentation:1-4 somites, RNA in situ) PMID:17375188; (Gastrula:Bud, RNA in situ) PMID:17375188
- notch3: (Gastrula:Bud, RNA in situ) PMID:17375188; (Segmentation:1-4 somites, RNA in situ) PMID:17375188
- noto: (Segmentation:10-13 somites, RNA in situ) PMID:17692308
- nr2f6b: (Segmentation:1-4 somites, RNA in situ) PMID:19874812
- otx2b: (Gastrula:90%-epiboly, RT-PCR) PMID:17980025; (Gastrula:90%-epiboly, RNA in situ) PMID:18514184; 1 more
- parp16: (Gastrula:Germ-ring, RNA in situ); (Gastrula:75%-epiboly, RNA in situ); 4 more
- pax2a (paired box 2a): (Segmentation:5-9 somites, RNA in situ) PMID:15459102; (Segmentation:1-4 somites, RNA in situ) PMID:10529416
- pax2b: (Segmentation:1-4 somites, RNA in situ) PMID:18423448
- pax8: (Segmentation:5-9 somites, RNA in situ) PMID:15459102; (Segmentation:10-13 somites, RNA in situ) PMID:15459102
- pif1: (Segmentation:10-13 somites, RNA in situ); (Segmentation:5-9 somites, RNA in situ); 1 more
- pitx3: (Segmentation:5-9 somites, RNA in situ) PMID:15728669; (Segmentation:14-19 somites, RNA in situ) PMID:15728669; 4 more
- plscr3b: (Segmentation:20-25 somites, RNA in situ)
- pnx: (Gastrula:Bud, RNA in situ) PMID:12642490; (Gastrula:75%-epiboly, RNA in situ) PMID:12642490
- popdc1: (Segmentation:5-9 somites, immunohistochemistry) PMID:23019331
- pou5f3: (Segmentation:1-4 somites, immunohistochemistry) PMID:24130110
- pprc1: (Segmentation:14-19 somites, RNA in situ)
- prdm1a: (Pharyngula:Prim-15, RNA in situ) PMID:16949569; (Segmentation:1-4 somites, RNA in situ) PMID:18948093; 11 more
- pwp2h: (Segmentation:14-19 somites, RNA in situ); (Segmentation:10-13 somites, RNA in situ); 2 more
- raraa: (Gastrula:75%-epiboly, RNA in situ) PMID:18929555; (Gastrula:Bud, RNA in situ) PMID:17195188
- rarab: (Gastrula:75%-epiboly, RNA in situ) PMID:18929555; (Gastrula:Bud, RNA in situ) PMID:17195188
- rarga: (Gastrula:Shield, RNA in situ); (Gastrula:Germ-ring, RNA in situ); 4 more
- rasl11b (RAS-like, family 11, member B): (Gastrula:Bud, RNA in situ) PMID:18197245; (Gastrula:75%-epiboly, RNA in situ) PMID:18197245
- rbp5: (Segmentation:14-19 somites, RNA in situ); (Segmentation:1-4 somites, RNA in situ); 2 more
- rest: (Pharyngula:High-pec, RNA in situ) PMID:20122919
- rgcc: (Gastrula:Bud, RNA in situ); (Gastrula:75%-epiboly, RNA in situ); 4 more
- rpe65b (retinoid isomerohydrolase RPE65 b): (Segmentation:14-19 somites, RNA in situ) PMID:29283341
- rxrga: (Segmentation:1-4 somites, RNA in situ) PMID:19874812
- s100a10b: (Segmentation:14-19 somites, RNA in situ) PMID:29283341
- sb:cb166: (Segmentation:5-9 somites, RNA in situ); (Segmentation:10-13 somites, RNA in situ); 2 more
- sb:cb288: (Gastrula:75%-epiboly, RNA in situ); (Segmentation:10-13 somites, RNA in situ); 7 more
- sb:cb306: (Segmentation:14-19 somites, RNA in situ)
- sb:cb412 (sb:cb412): (Gastrula:Shield, RNA in situ); (Gastrula:75%-epiboly, RNA in situ); 4 more
- sb:cb81: (Gastrula:75%-epiboly, RNA in situ); (Gastrula:90%-epiboly, RNA in situ); 4 more
- sec61a1b: (Segmentation:14-19 somites, RNA in situ)
- serpinh1b: (Segmentation:14-19 somites, RNA in situ)
- sf3b2: (Segmentation:14-19 somites, RNA in situ)
- sfrp2 (secreted frizzled-related protein 2): (Segmentation:5-9 somites, RNA in situ); (Segmentation:10-13 somites, RNA in situ); 1 more
- shisa2a: (Gastrula:90%-epiboly, RNA in situ); (Gastrula:Shield, RNA in situ); 4 more
- si:dkey-27i16.2: (Gastrula:75%-epiboly, RNA in situ); (Gastrula:90%-epiboly, RNA in situ); 4 more
- six3b: (Segmentation:1-4 somites, RNA in situ); (Segmentation:1-4 somites, RNA in situ) PMID:18423448; 4 more
- six4b: (Segmentation:1-4 somites, RNA in situ) PMID:20885782
- slc6a11a: (Segmentation:14-19 somites, RNA in situ) PMID:29283341
- smad7: (Gastrula:50%-epiboly, RNA in situ); (Gastrula:Germ-ring, RNA in situ); 4 more
- smoc2: (Segmentation:20-25 somites, RNA in situ) PMID:25044883; (Segmentation:5-9 somites, RNA in situ) PMID:25044883
- snw1: (Segmentation:5-9 somites, RNA in situ) PMID:21358802; (Segmentation:1-4 somites, RNA in situ) PMID:21358802
- sox2: (Gastrula:Bud, RNA in situ)
- sox3: (Segmentation:1-4 somites, RNA in situ) PMID:17222818; (Pharyngula:Prim-5, RNA in situ) PMID:17222818; 4 more
- sox9a: (Segmentation:1-4 somites, RNA in situ) PMID:15459102
- sox9b: (Segmentation:5-9 somites, RNA in situ) PMID:15459102
- sp8a: (Segmentation:5-9 somites, RNA in situ); (Segmentation:1-4 somites, RNA in situ); 2 more
- spint2: (Segmentation:1-4 somites, RNA in situ) PMID:33826923; (Segmentation:5-9 somites, RNA in situ) PMID:33826923; 2 more
- spry4: (Gastrula:90%-epiboly, RNA in situ); (Gastrula:75%-epiboly, RNA in situ); 8 more
- szl: (Gastrula:75%-epiboly, RNA in situ) PMID:20463883
- tcf7l1a: (Gastrula:90%-epiboly, RNA in situ); (Gastrula:Bud, RNA in situ); 4 more
- tfap2a: (Pharyngula:Prim-25, RNA in situ) PMID:15944192; (Gastrula:90%-epiboly, RNA in situ); 8 more
- tfap2b: (Pharyngula:Prim-25, RNA in situ) PMID:15944192; (Pharyngula:Prim-5, RNA in situ) PMID:15944192
- tfap2c: (Pharyngula:Prim-5, RNA in situ) PMID:17258188; (Gastrula:75%-epiboly, RNA in situ) PMID:20885782; 3 more
- tgds: (Larval:Protruding-mouth, RNA in situ) PMID:41159851
- tln2a: (Segmentation:10-13 somites, RNA in situ) PMID:26310270
- tln2b: (Segmentation:10-13 somites, RNA in situ) PMID:26310270
- tp63: (Gastrula:90%-epiboly, immunohistochemistry) PMID:30933982; (Gastrula:Bud, immunohistochemistry) PMID:30933982; 10 more
- ttc7a: (Segmentation:5-9 somites, RNA in situ)
- unc5b: (Segmentation:14-19 somites, RNA in situ) PMID:17708418
- vgll4l: (Gastrula:Shield, RNA in situ); (Gastrula:50%-epiboly, RNA in situ); 4 more
- wwtr1: (Segmentation:14-19 somites, immunohistochemistry) PMID:29283341
- xbp1: (Gastrula:Germ-ring, RNA in situ); (Gastrula:75%-epiboly, RNA in situ); 4 more
- yap1: (Segmentation:14-19 somites, immunohistochemistry) PMID:29283341
- zfp36l1a: (Segmentation:1-4 somites, RNA in situ); (Segmentation:14-19 somites, RNA in situ); 2 more
- zgc:112052 (zgc:112052): (Gastrula:Bud, RNA in situ) PMID:33425903
- zic6: (Gastrula:90%-epiboly, RNA in situ) PMID:17503076; (Segmentation:1-4 somites, RNA in situ) PMID:17503076
- znf710a: (Gastrula:Bud, RNA in situ); (Gastrula:Shield, RNA in situ); 4 more

Identifier: ZFA:0000016
Parent terms: is a anatomical entity; is a primary germ layer
Child terms with annotated genes: lens placode (47); neuroectoderm (231); non neural ectoderm (23); periderm (398); neurogenic placode (923); oral ectoderm (14); ectodermal cell (6)
